Organism: Rattus norvegicus
Source: miEAA, GO Annotations indirect mature

microRNAs (1):
rno-miR-26a-5p

microRNA set: nuclear periphery (GO:0034399)
